microRNA: cfa-miR-8898
Species: Canis lupus familiaris
Database: miRDB v6.0
Method: targets predicted by MirTarget, scored from 50 to 100; a score above 80 is most likely real

Predicted targets, score 80 to 90 (54):
- ADGRL4 (adhesion G protein-coupled receptor L4)
- ANGPT2 (angiopoietin 2)
- ATRN (attractin)
- BDP1 (B double prime 1, subunit of RNA polymerase III transcription initiation factor IIIB)
- BRWD3 (bromodomain and WD repeat domain containing 3)
- BSDC1 (BSD domain containing 1)
- CALM2 (calmodulin 2)
- CAST (calpastatin)
- CCDC88A (coiled-coil domain containing 88A)
- CHSY1 (chondroitin sulfate synthase 1)
- CKAP5 (cytoskeleton associated protein 5)
- DAPK2 (death associated protein kinase 2)
- DDX46 (DEAD-box helicase 46)
- DHRS13 (dehydrogenase/reductase 13)
- EFR3A (EFR3 homolog A)
- ELAVL2 (ELAV like RNA binding protein 2)
- FLVCR2 (FLVCR heme transporter 2)
- GFPT2 (glutamine-fructose-6-phosphate transaminase 2)
- GPATCH11 (G-patch domain containing 11)
- HBP1 (HMG-box transcription factor 1)
- HECA (hdc homolog, cell cycle regulator)
- IRAK1BP1 (interleukin 1 receptor associated kinase 1 binding protein 1)
- KIRREL2 (kirre like nephrin family adhesion molecule 2)
- LDB1 (LIM domain binding 1)
- LIPC (lipase C, hepatic type)
- LOC486353 (SEC14-like protein 4)
- LOC607889 (ubiquitin-conjugating enzyme E2 N-like)
- MAU2 (MAU2 sister chromatid cohesion factor)
- MFF (mitochondrial fission factor)
- MTMR9 (myotubularin related protein 9)
- MYCBP2 (MYC binding protein 2)
- NR2F2 (nuclear receptor subfamily 2 group F member 2)
- OMD (osteomodulin)
- OTUD3 (OTU deubiquitinase 3)
- PDS5B (PDS5 cohesin associated factor B)
- POLR3K (RNA polymerase III subunit K)
- PRPF38B (pre-mRNA processing factor 38B)
- PTPN1 (protein tyrosine phosphatase non-receptor type 1)
- RIN2 (Ras and Rab interactor 2)
- RNFT2 (ring finger protein, transmembrane 2)
- SLCO1C1 (solute carrier organic anion transporter family member 1C1)
- SMAD2 (SMAD family member 2)
- TBCK (TBC1 domain containing kinase)
- TNFRSF17 (TNF receptor superfamily member 17)
- TSPAN2 (tetraspanin 2)
- TUBB (tubulin beta class I)
- UBAP2 (ubiquitin associated protein 2)
- UBL5 (ubiquitin like 5)
- VEGFA (vascular endothelial growth factor A)
- VSIG10L (V-set and immunoglobulin domain containing 10 like)
- WASF3 (WASP family member 3)
- YIPF4 (Yip1 domain family member 4)
- ZIC3 (Zic family member 3)
- ZNF287 (zinc finger protein 287)

Predicted targets, score 90 to 100 (16):
CDK8, SSH1, HGH1, FBXO28, SF3A1, WDFY3, TOMM6, YTHDF3, MRPL32, CDKN2C, SEC22B, SLC39A7, SLIT2, UPF3B, ARHGAP12, HOXA5

Transcript models since retired from RefSeq, score 80 or more (82):
XM_545293, XM_014106900, XM_014121135, XM_014112222, XM_014107719, XM_014121137, XM_005622832, XM_014110980, XM_014107715, XM_014120744, XM_014117724, XM_014119809, XM_014106291, XM_014107411, XM_005634723, XM_005626679, XM_005631395, XM_014121136, XM_535319, XM_014121134, XM_540813, XM_014115427, XM_005622830, XM_005627069, XM_014121133,
XM_005626687, XM_014116019, XM_014106295, XM_014106293, XM_005620083, XM_014106285, XM_005634725, XM_005636016, XM_014120745, XM_005636015, XM_014112788, XM_014106943, XM_014116018, XM_014106284, XM_014117535, XM_005615501, XM_005637263, XM_014112223, XM_005631660, XM_014107718, XM_014106283, XM_005626317, XM_005626685, XM_005635060, XM_014107717,
XM_014111710, XM_005620084, XM_014114909, XM_861095, XM_005618318, XM_014106289, XM_005627943, XM_014106287, XM_005617584, XM_847774, XM_005634726, XM_014117812, XM_014107525, XM_005623688, XM_005616244, XM_005637765, XM_005622432, XM_014107716, XM_005626681, XM_542901, XM_005617877, XM_014112158, XM_014120746, XM_544702, XM_005617876,
XM_014118043, XM_005622831, XM_005628657, XM_014106286, XM_014106294, XM_014117797, XM_005634847
